Organism: Homo sapiens
Source: ChEA3, ARCHS4 co-expression library
Content: the 300 genes whose expression follows the factor's most closely across public RNA-seq samples

Co-expressed genes (300):
ZKSCAN7P1, RAB6D, NEFLP1, MBD3L1, SMIM23, ZNF90P2, ART2BP, OR10A7, ETDB, TRBV7-1, TRBV6-9, F8A2, ASIC3, HNRNPDL, ARL13B, MRPL16, CD151, ZNF22, CAPNS1, CRADD, CHMP4B, PRKACA, CNN2P9, GIPC1, FAM30B,
GRINA, NFE2L1, SDF4, DNAJC5, PRSS58, CASP2, PTPA, CDC42BPB, RPL15, GNB1, CENPB, MINK1, DVL1, ECH1, MYO1C, CD81, GNB2, KIF1C, DNAJB2, SPINK2, DAB2IP, MAP2K2, APH1A, ATP6V0C, GNA11,
ABT1P1, BTBD2, LAMP1, NIBAN2, MLLT1, TAFA2, THOC5, GDI1, ZFAND3, PRDX3, SNRNP40, CLSTN1, FAM30C, AKT1, ZNF358, TMEM259, FZD3, APP, TLE5, RSL1D1, THYN1, GSK3A, OR10T1P, CEP170B, TIMP2,
MTCH1, NUCB1, SH3GL1, TOMM5, ABR, YKT6, NELFB, SORBS3, LZTS2, PLEKHM2, RNF187, MRPL42, ZKSCAN7, PPP1R12C, ZC3H7B, TMEM184B, THOC3, ATN1, LRP10, GPC1, ZNF286A, PGAP6, EEF1E1, NACC1, GPN1,
ARF3, SCAF1, INF2, CIC, SCFD1, CUEDC1, RAB11B, UBA3, CNOT12, PPDPF, PLXNB2, MRPL22, AP1S1, TIMCC, CDC123, NBL1, PKM, TBC1D9B, MZT1P2, ZNF880, CDK16, TAOK2, EPN1, KIAA2013, MXRA7,
STAG3L3, CALM3, TSPAN9, DGCR2, ATXN7L3, ARHGDIA, SLC2A4RG, CTDNEP1, DGUOK, TRBV7-2, ARFGAP1, PRKCSH, SH3GLB2, SCRIB, CAPN2, TRAF7, MAP7D1, BAG6, RPUSD3, SKI, ITGB5, ESRRA, LASP1, ACAT2, RAB11FIP5,
BARD1, WBP2, ADAM15, EBP, MVP, RWDD2B, PSMA4, TRA2B, BCAR1, UBE2M, SLC25A5P1, PSMB5, RPL7, PHC2, LAMB2, NFIC, INPPL1, PIP5K1C, LRP3, MGAT4B, SCYL1, RAB1B, SGSM2, PTMS, NHP2,
ILF2, GAA, NPTN, ACTN1, SDHAF3, SBF1, ERF, FKBP10, UPF1, TFE3, TOM1L2, LSM14B, FGFR1OP2P1, STRN4, PSMB1, MRPL11, ZNF814, PSMA3, PNPLA6, DDR1, TRAV38-1, U2AF2, AMBP, CLPTM1, B4GALT2,
RXRA, BTF3P8, LIMK1, MTSS2, DYNLL2, ZDHHC8, EXOSC3, LLGL1, TMEM63B, RAB5C, SYDE1, EFCAB7, AKT1S1, EVI5L, SRP9, ITPK1, NDST1, ECE1, VEGFB, ZBTB4, ANAPC13, GOT2P2, PPP2R5B, HSPE1P5, FAM219A,
WDR1, APEX1, ABHD17A, RAB35, CANT1, SERPINH1, GPR107, COA1, TPT1P1, OR4K2, MAP2K1, ZNF598, CARM1, PSPH, MEGF8, RAD23B, RPL7P51, PMF1, CIMAP2, IGKJ3, PLOD1, CDCA7L, DLST, LMF2, CLTB,
SF3A3, SRSF10, FLII, TIGD1, LIPT1, TMEM177, NGLY1, MPRIP, NCS1, GCHFR, CDC23, CTIF, CHPF, GNAI2, MFN2, UMPS, USP5, CD34, AP3D1, FLOT1, FSCN1, GPR137, PSMB6, UBE2V2, ZMIZ2,
PPP1CA, SELENON, PLPPR2, PDHB, IRAK1, MAP4, PPP1R9B, OGDH, RBM15, SLC16A3, YWHAG, MOGS, ACTN4, AGPAT1, ATP5F1C, GTF2A2, IL13RA1, CAMTA2, ZNF227, PSMA2, CLCN7, NOMO2, NBPF26, RANGAP1, CAPN1

Transcription factor: ZNF852 (zinc finger protein 852)
